Organism: Rattus norvegicus
Source: miEAA, GO Annotations indirect mature

microRNAs (15):
rno-miR-1-3p, rno-miR-15b-5p, rno-miR-17-5p, rno-miR-181a-5p, rno-miR-195-5p, rno-miR-215, rno-miR-221-3p, rno-miR-222-3p, rno-miR-27a-3p, rno-miR-292-5p, rno-miR-29a-3p, rno-miR-30a-5p, rno-miR-30b-5p, rno-miR-30c-5p, rno-miR-34a-5p

microRNA set: protein-folding chaperone binding (GO:0051087)
